# oligodendrocyte, allen brain

Organism: Homo sapiens
Source: Human Reference Atlas ASCT+B tables
Organ: allen brain

Gene markers (11):
LINC01170 PLP1 ENPP6 MOBP CRYAB SLC5A11 OPALIN ENPP2 LINC01608 ST18 CLMN
